# wdr26

Organism: Homo sapiens
Source: Harmonizome dataset GeneRIF Biological Term Annotations
Set type: biological term
Association: gene-biological term associations from literature-supported statements describing functions of genes
Measurement: association by literature curation

WD repeat domain 26. This gene encodes a member of the WD repeat protein family. WD repeats are minimally conserved regions of approximately 40 amino acids typically bracketed by gly-his and trp-asp (GH-WD), which may facilitate formation of heterotrimeric or multiprotein complexes. Members of this family are involved in a variety of cellular processes, including cell cycle progression, signal transduction, apoptosis, and gene regulation. Two transcript variants encoding two different isoforms have been found for this gene. [provided by RefSeq, Jul 2008] (NCBI Entrez Gene Database, 80232)

Genes (4):
GNB1, GNGT1, PLCB2, WDR26
